nutrient utilization: increased (His-Leu)
Saccharomyces cerevisiae S288C, Saccharomyces Genome Database phenotype annotations

Parent terms: is a nutrient utilization: increased

Genes whose perturbation gives this phenotype (46):
- ARP5 (actin-related protein ARP5): null, systematic mutation set, cultured in minimal medium containing histidine, lysine, ura, enhanced dipeptide utilization resulting in improved growth relative to the wildtype control PMID:16361226
- ARP8 (Arp8p): null, systematic mutation set, cultured in minimal medium containing histidine, lysine, ura, enhanced dipeptide utilization resulting in improved growth relative to the wildtype control PMID:16361226
- AVL9 (Avl9p): null, systematic mutation set, cultured in minimal medium containing histidine, lysine, ura, enhanced dipeptide utilization resulting in improved growth relative to the wildtype control PMID:16361226
- BNI1 (formin BNI1): null, systematic mutation set, cultured in minimal medium containing histidine, lysine, ura, enhanced dipeptide utilization resulting in improved growth relative to the wildtype control PMID:16361226
- CIK1 (Cik1p): null, systematic mutation set, cultured in minimal medium containing histidine, lysine, ura, enhanced dipeptide utilization resulting in improved growth relative to the wildtype control PMID:16361226
- CSM1 (Csm1p): null, systematic mutation set, cultured in minimal medium containing histidine, lysine, ura, enhanced dipeptide utilization resulting in improved growth relative to the wildtype control PMID:16361226
- CUP9 (Cup9p): null, systematic mutation set, cultured in minimal medium containing histidine, lysine, ura, enhanced dipeptide utilization resulting in improved growth relative to the wildtype control PMID:16361226
- DBR1 (RNA lariat debranching enzyme): null, systematic mutation set, cultured in minimal medium containing histidine, lysine, ura, enhanced dipeptide utilization resulting in improved growth relative to the wildtype control PMID:16361226
- DEF1 (DNA damage-responsive RNA polymerase-degradation factor DEF1): null, systematic mutation set, cultured in minimal medium containing histidine, lysine, ura, enhanced dipeptide utilization resulting in improved growth relative to the wildtype control PMID:16361226
- DUG1 (metallodipeptidase): null, systematic mutation set, cultured in minimal medium containing histidine, lysine, ura, enhanced dipeptide utilization resulting in improved growth relative to the wildtype control PMID:16361226
- EAF3 (Eaf3p): null, systematic mutation set, cultured in minimal medium containing histidine, lysine, ura, enhanced dipeptide utilization resulting in improved growth relative to the wildtype control PMID:16361226
- EAF7 (Eaf7p): null, systematic mutation set, cultured in minimal medium containing histidine, lysine, ura, enhanced dipeptide utilization resulting in improved growth relative to the wildtype control PMID:16361226
- HAL9 (Hal9p): null, systematic mutation set, cultured in minimal medium containing histidine, lysine, ura, enhanced dipeptide utilization resulting in improved growth relative to the wildtype control PMID:16361226
- IES6 (Ies6p): null, systematic mutation set, cultured in minimal medium containing histidine, lysine, ura, enhanced dipeptide utilization resulting in improved growth relative to the wildtype control PMID:16361226
- KTI12 (Kti12p): null, systematic mutation set, cultured in minimal medium containing histidine, lysine, ura, enhanced dipeptide utilization resulting in improved growth relative to the wildtype control PMID:16361226
- LDB19 (Ldb19p): null, systematic mutation set, cultured in minimal medium containing histidine, lysine, ura, enhanced dipeptide utilization resulting in improved growth relative to the wildtype control PMID:16361226
- LST4 (Lst4p): null, systematic mutation set, cultured in minimal medium containing histidine, lysine, ura, enhanced dipeptide utilization resulting in improved growth relative to the wildtype control PMID:16361226
- MLH1 (mismatch repair ATPase MLH1): null, systematic mutation set, cultured in minimal medium containing histidine, lysine, ura, enhanced dipeptide utilization resulting in improved growth relative to the wildtype control PMID:16361226
- MRP17 (mitochondrial 37S ribosomal protein bS6m MRP17): null, systematic mutation set, cultured in minimal medium containing histidine, lysine, ura, enhanced dipeptide utilization resulting in improved growth relative to the wildtype control PMID:16361226
- MRPS9 (mitochondrial 37S ribosomal protein uS9m MRPS9): null, systematic mutation set, cultured in minimal medium containing histidine, lysine, ura, enhanced dipeptide utilization resulting in improved growth relative to the wildtype control PMID:16361226
- MRX6 (Mrx6p): null, systematic mutation set, cultured in minimal medium containing histidine, lysine, ura, enhanced dipeptide utilization resulting in improved growth relative to the wildtype control PMID:16361226
- NMA111 (Nma111p): null, systematic mutation set, cultured in minimal medium containing histidine, lysine, ura, enhanced dipeptide utilization resulting in improved growth relative to the wildtype control PMID:16361226
- NPR1 (serine/threonine protein kinase NPR1): null, systematic mutation set, cultured in minimal medium containing histidine, lysine, ura, enhanced dipeptide utilization resulting in improved growth relative to the wildtype control PMID:16361226
- PAT1 (deadenylation-dependent mRNA-decapping factor PAT1): null, systematic mutation set, cultured in minimal medium containing histidine, lysine, ura, enhanced dipeptide utilization resulting in improved growth relative to the wildtype control PMID:16361226
- PHO2 (Pho2p): null, systematic mutation set, cultured in minimal medium containing histidine, lysine, ura, enhanced dipeptide utilization resulting in improved growth relative to the wildtype control PMID:16361226
- RIM101 (alkaline-responsive transcriptional regulator RIM101): null, systematic mutation set, cultured in minimal medium containing histidine, lysine, ura, enhanced dipeptide utilization resulting in improved growth relative to the wildtype control PMID:16361226
- SAC6 (fimbrin): null, systematic mutation set, cultured in minimal medium containing histidine, lysine, ura, enhanced dipeptide utilization resulting in improved growth relative to the wildtype control PMID:16361226
- SNF7 (ESCRT-III subunit protein SNF7): null, systematic mutation set, cultured in minimal medium containing histidine, lysine, ura, enhanced dipeptide utilization resulting in improved growth relative to the wildtype control PMID:16361226
- SRB8 (Srb8p): null, systematic mutation set, cultured in minimal medium containing histidine, lysine, ura, enhanced dipeptide utilization resulting in improved growth relative to the wildtype control PMID:16361226
- SRN2 (ESCRT-I subunit protein SRN2): null, systematic mutation set, cultured in minimal medium containing histidine, lysine, ura, enhanced dipeptide utilization resulting in improved growth relative to the wildtype control PMID:16361226
- SRP1 (karyopherin alpha): null, systematic mutation set, cultured in minimal medium containing histidine, lysine, ura, enhanced dipeptide utilization resulting in improved growth relative to the wildtype control PMID:16361226
- SSD1 (mRNA-binding translational repressor SSD1): null, systematic mutation set, cultured in minimal medium containing histidine, lysine, ura, enhanced dipeptide utilization resulting in improved growth relative to the wildtype control PMID:16361226
- SSN2 (Ssn2p): null, systematic mutation set, cultured in minimal medium containing histidine, lysine, ura, enhanced dipeptide utilization resulting in improved growth relative to the wildtype control PMID:16361226
- SSN3 (cyclin-dependent serine/threonine protein kinase SSN3): null, systematic mutation set, cultured in minimal medium containing histidine, lysine, ura, enhanced dipeptide utilization resulting in improved growth relative to the wildtype control PMID:16361226
- SSN8 (cyclin-dependent protein serine/threonine kinase regulator SSN8): null, systematic mutation set, cultured in minimal medium containing histidine, lysine, ura, enhanced dipeptide utilization resulting in improved growth relative to the wildtype control PMID:16361226
- TIF3 (Tif3p): null, systematic mutation set, cultured in minimal medium containing histidine, lysine, ura, enhanced dipeptide utilization resulting in improved growth relative to the wildtype control PMID:16361226
- TOM71 (protein channel TOM71): null, systematic mutation set, cultured in minimal medium containing histidine, lysine, ura, enhanced dipeptide utilization resulting in improved growth relative to the wildtype control PMID:16361226
- TPM1 (tropomyosin TPM1): null, systematic mutation set, cultured in minimal medium containing histidine, lysine, ura, enhanced dipeptide utilization resulting in improved growth relative to the wildtype control PMID:16361226
- UBR2 (putative ubiquitin-protein ligase UBR2): null, systematic mutation set, cultured in minimal medium containing histidine, lysine, ura, enhanced dipeptide utilization resulting in improved growth relative to the wildtype control PMID:16361226
- VAM10 (Vam10p): null, systematic mutation set, cultured in minimal medium containing histidine, lysine, ura, enhanced dipeptide utilization resulting in improved growth relative to the wildtype control PMID:16361226
- VPS36 (ESCRT-II subunit protein VPS36): null, systematic mutation set, cultured in minimal medium containing histidine, lysine, ura, enhanced dipeptide utilization resulting in improved growth relative to the wildtype control PMID:16361226
- VPS8 (CORVET complex membrane-binding subunit VPS8): null, systematic mutation set, cultured in minimal medium containing histidine, lysine, ura, enhanced dipeptide utilization resulting in improved growth relative to the wildtype control PMID:16361226
- XRN1 (chromatin-binding exonuclease XRN1): null, systematic mutation set, cultured in minimal medium containing histidine, lysine, ura, enhanced dipeptide utilization resulting in improved growth relative to the wildtype control PMID:16361226
- YBT1 (bile acid-transporting ATPase YBT1): null, systematic mutation set, cultured in minimal medium containing histidine, lysine, ura, enhanced dipeptide utilization resulting in improved growth relative to the wildtype control PMID:16361226
- YDR417C: null, systematic mutation set, cultured in minimal medium containing histidine, lysine, ura, enhanced dipeptide utilization resulting in improved growth relative to the wildtype control PMID:16361226
- YPL073C: null, systematic mutation set, cultured in minimal medium containing histidine, lysine, ura, enhanced dipeptide utilization resulting in improved growth relative to the wildtype control PMID:16361226
